Curated Gene Ontology annotations of one organism
Evidence codes: EXP inferred from experiment; ISS sequence or structural similarity

extracellular region (cellular component, GO:0005576)
- APHA (Acid phosphatase A): located in, ISS

nucleus (cellular component, GO:0005634)
- ZAP1 (C2H2-type transcription factor ZAP1): located in, EXP PMID:39611846

mRNA N6-methyladenosine dioxygenase activity (molecular function, GO:1990931)
- ALKBH (N6-methyladenosine RNA demethylase ALKBH): enables, EXP PMID:39611846

mRNA m(6)A methyltransferase activity (molecular function, GO:0001734)
- MTA1 (N6-methyladenosine RNA methyltransferase MTA1): enables, EXP PMID:39611846; enables, EXP PMID:39159278

Organism: Cryphonectria parasitica EP155
